Organism: Homo sapiens
Source: miEAA, miRTarBase mature

microRNAs (1):
- hsa-miR-16-5p

microRNA set: COA6
